# liver morphogenesis

Organism: Danio rerio
Source: Gene Ontology annotations
Aspect: biological process
Evidence codes: IMP mutant phenotype

The process in which the anatomical structures of the liver are generated and organized.

Genes annotated directly (4):
- hnf1ba (HNF1 homeobox Ba): acts upstream of or within, IMP PMID:20413782
- ddx46 (DEAD-box helicase 46): acts upstream of or within, IMP PMID:22442707
- hhex (hematopoietically expressed homeobox): involved in, IMP PMID:30428031
- arnt2 (aryl hydrocarbon receptor nuclear translocator 2): acts upstream of or within, IMP PMID:19374551

Identifier: GO:0072576
Parent terms: is a gland morphogenesis; part of liver development
